MAGMA Drugs and Diseases
Organism: Homo sapiens
Source: Enrichr
Each entry lists genes mapped to variants associated with a trait.

## Tolazamide
Genes: KDM4A, KCNJ10, KCNJ11, G6PD, ABCC8, EHMT2, KCNJ1

## Tolazoline
Genes: HRH2, HRH1, DRD2, ADRA2C, ADRA2B, ADRA1A, ADRA2A

## Tolbutamide
Genes: CYP2C9, KCNJ8, KCNJ11, G6PD, ABCC8, ABCC9, KCNJ1, CYP2C19

## Toremifene
Genes: TGFB1, CD80, CYP1B1, PGR, CYP3A4, ESR1, ESR2

## Trichlormethiazide
Genes: SLC12A3, CA2, CA1, CA4, SLC12A1, KCNMA1, PTGS1, PTGS2

## Triclabendazole
Genes: IDH1, HSP90AA1, MAPT, GMNN, GLP1R, DNMT1, NPSR1

## Triclosan
Genes: SMAD3, AR, RXRA, HSP90AA1, HPGD, DNMT1, NFE2L2

## Triflupromazine
Genes: CHRM1, CHRM2, CYP2D6, CYP1A2, DRD1, HTR2B, DRD2, TP53

## Triflusal
Genes: PDE10A, NOS2, NFKB1, PTGS1, HSD17B10

## Trimipramine
Genes: CYP2C9, CYP2D6, CBX1, DRD1, SLC6A2, SLC6A3, CYP2C19, SLC6A4

## Tubocurarine
Genes: ACHE, CHRNA2, KCNN1, ZACN, KCNN2, KCNN3, HTR3B, HTR3A

## Umeclidinium
Genes: CHRM3, CHRM4, CHRM1, CHRM2, CHRM5, CYP2D6

## Urapidil
Genes: CYP2C9, EHMT2, HTR1A, CYP2C19, TSHR

## Varenicline
Genes: CHRNB2, CHRNA4, HYKK, CHRNA3, CHRNB4, CYP2A6, CHRNA6, CHRNA7

## Vesnarinone
Genes: NT5E, FAS, PDE3A, THBS1, CYP3A4, TP53, KCNH2

## Vilazodone
Genes: HRH1, DRD2, HTR1A, CYP3A4, DRD3, SLC6A4, HTR4

## Vinburnine
Genes: AR, CHRM3, CHRM4, CHRM1, CHRM2, GMNN

## Vinpocetine
Genes: PDE1C, PDE1A, EHMT2, DRD1, KCNH2

## Xylometazoline
Genes: CYP2D6, ADRA1D, ADRA2C, ADRA1B, ADRA2B, ADRA1A, ADRA2A

## Zileuton
Genes: MMP12, CYP2C9, MMP2, CYP2D6, ALOX5, PRORP, CYP3A4, CYP2C19

## Zolmitriptan
Genes: HTR1F, HTR1D, HTR1E, HTR1B, HTR1A, HTR4

## ALK Tyrosine Kinase Receptor Inhibitor
Genes: RET, NPM1, SMAD4, CDKN2A, FGFR1, MET, ALK, EML4

## ATP Channel Activator
Genes: KCNJ11, ABCC8, ABCC9, CALCA, CYP3A4

## DNA Polymerase Inhibitor
Genes: PNP, SLC15A1, IL10, RECQL, DNTT, ABL1

## DNA Synthesis Inhibitor
Genes: CYP2A6, NR1I2, ALDH1A1, CYP2B6, ATP2A1, CYP3A4, TARDBP

## DOPA Decarboxylase Inhibitor
Genes: VDR, RGS4, DDC, CBX1, EHMT2

## FLT3 Inhibitor
Genes: BRD4, FLT3, JAK3, TYK2, JAK1, JAK2

## GABA Receptor Modulator
Genes: GABRA1, CYP2D6, CYP1A2, EHMT2, CYP2C19, GABRG3

## HIV Integrase Inhibitor
Genes: POU2F2, NR1I2, UGT1A1, CYP3A4, CYP3A5, ABCG2, CYP3A7

## JAK Inhibitor
Genes: GAK, PTK2B, BMP2K, AAK1, JAK3, TYK2, JAK1, JAK2

## NADPH Inhibitor
Genes: CRYZ, NQO1, CYP2C9, VKORC1, GSTM1, ALDH1A1, CDKN1A, NFE2L2

## Acetylcholine Receptor Agonist
Genes: CHRM3, CHRM4, CHRM1, CHRM2, CHRM5

## Acetylcholine Receptor Antagonist
Genes: CHRM3, CHRM4, CHRM1, CHRM2, CHRM5

## Adenosine Reuptake Inhibitor
Genes: ATAD5, THPO, CYP3A4, SLC29A1, NFE2L2

## Adrenergic Neuron Blocker
Genes: ADRA1D, SLC6A2, ADRA2C, ADRA1B, ADRA2B, ADRA1A, ADRA2A

## Adrenergic Receptor Agonist
Genes: DUSP1, GLP1R, COL22A1, ADRB2, CLOCK, CRHR2

## Alcohol Dehydrogenase Inhibitor
Genes: CAT, ADH1C, ADH1B, ADH1A, EHMT2, AKR1A1

## Androgen Biosynthesis Inhibitor
Genes: AR, CYP17A1, TSPYL1, DSE, CYP11B1, PTEN

## Androgen Receptor Antagonist
Genes: AR, CYP2B6, CDH1, KMT2D, FST, CFLAR, BAX, KLK3

## Angiotensin Converting Enzyme Inhibitor
Genes: ACE, CYP11B2, MTHFR, ADRB2, PRCP, MTR, AGT

